Organism: Homo sapiens
Source: Enrichr library lncHUB lncRNA Co-Expression
Set type: genes whose expression correlates most with the named gene across public RNA-seq samples
Resource: https://amp.pharm.mssm.edu/lnchub/

Genes (100):
- NKX3-1 (NK3 homeobox 1)
- PNKD (PNKD metallo-beta-lactamase domain containing)
- RPL12 (ribosomal protein L12)
- ANO7 (anoctamin 7)
- MOSPD3 (motile sperm domain containing 3)
- ZNF599 (zinc finger protein 599)
- C11orf71 (chromosome 11 open reading frame 71)
- KLHDC9 (kelch domain containing 9)
- TMEM80 (transmembrane protein 80)
- RNF5 (ring finger protein 5)
- ZNF503 (zinc finger protein 503)
- ABHD11 (abhydrolase domain containing 11)
- TMSB15A (thymosin beta 15A)
- RASSF7 (Ras association domain family member 7)
- FMC1 (formation of mitochondrial complex V assembly factor 1)
- HOXB13 (homeobox B13)
- SOX17 (SRY-box transcription factor 17)
- RHPN2 (rhophilin Rho GTPase binding protein 2)
- SPDEF (SAM pointed domain containing ETS transcription factor)
- TMEM179B (transmembrane protein 179B)
- ZNF350 (zinc finger protein 350)
- SLC35F2 (solute carrier family 35 member F2)
- PNPLA7 (patatin like domain 7, lysophospholipase)
- SYNE4 (spectrin repeat containing nuclear envelope family member 4)
- RWDD2A (RWD domain containing 2A)
- NOXA1 (NADPH oxidase activator 1)
- CTXN1 (cortexin 1)
- ZNF444 (zinc finger protein 444)
- MTARC1 (mitochondrial amidoxime reducing component 1)
- DXO (decapping exoribonuclease)
- CCDC159 (coiled-coil domain containing 159)
- CPNE4 (copine 4)
- ERGIC1 (endoplasmic reticulum-golgi intermediate compartment 1)
- DNAJC4 (DnaJ heat shock protein family (Hsp40) member C4)
- TRPT1 (tRNA phosphotransferase 1)
- HEBP2 (heme binding protein 2)
- RPS27A (ribosomal protein S27a)
- KLHL14 (kelch like family member 14)
- RNF208 (ring finger protein 208)
- ZNF579 (zinc finger protein 579)
- RPS8 (ribosomal protein S8)
- EMX2 (empty spiracles homeobox 2)
- HPN (hepsin)
- WBP1 (WW domain binding protein 1)
- RPL10A (ribosomal protein L10a)
- SFT2D3 (SFT2 domain containing 3)
- PRAC1 (PRAC1 small nuclear protein)
- CAMKK2 (calcium/calmodulin dependent protein kinase kinase 2)
- MESP1 (mesoderm posterior bHLH transcription factor 1)
- PCBD1 (pterin-4 alpha-carbinolamine dehydratase 1)
- FBXL8 (F-box and leucine rich repeat protein 8)
- TMEM223 (transmembrane protein 223)
- SLC45A3 (solute carrier family 45 member 3)
- RPL29 (ribosomal protein L29)
- NECAB3 (N-terminal EF-hand calcium binding protein 3)
- PRR36 (proline rich 36)
- ZNF414 (zinc finger protein 414)
- STK36 (serine/threonine kinase 36)
- STEAP2 (STEAP2 metalloreductase)
- AFDN (afadin, adherens junction formation factor)
- TMTC4 (transmembrane O-mannosyltransferase targeting cadherins 4)
- C19orf48P (chromosome 19 open reading frame 48, pseudogene)
- NR2F6 (nuclear receptor subfamily 2 group F member 6)
- PPP1R16A (protein phosphatase 1 regulatory subunit 16A)
- INO80B-WBP1 (INO80B-WBP1 readthrough (NMD candidate))
- KLK4 (kallikrein related peptidase 4)
- RPS10 (ribosomal protein S10)
- FAAH (fatty acid amide hydrolase)
- KLK3 (kallikrein related peptidase 3)
- SAMD10 (sterile alpha motif domain containing 10)
- FGFRL1 (fibroblast growth factor receptor like 1)
- TRPV6 (transient receptor potential cation channel subfamily V member 6)
- RPS7 (ribosomal protein S7)
- EXD3 (exonuclease 3'-5' domain containing 3)
- RPS10-NUDT3 (RPS10-NUDT3 readthrough)
- PDE9A (phosphodiesterase 9A)
- GLB1L2 (galactosidase beta 1 like 2)
- ZNF837 (zinc finger protein 837)
- SOX12 (SRY-box transcription factor 12)
- BCAM (basal cell adhesion molecule (Lutheran blood group))
- HOMER2 (homer scaffold protein 2)
- CREB3L4 (cAMP responsive element binding protein 3 like 4)
- PRAC2 (PRAC2 small nuclear protein)
- IP6K2 (inositol hexakisphosphate kinase 2)
- ZSCAN16 (zinc finger and SCAN domain containing 16)
- RERE (arginine-glutamic acid dipeptide repeats)
- AGBL5 (AGBL carboxypeptidase 5)
- PTRHD1 (peptidyl-tRNA hydrolase domain containing 1)
- C8orf82 (chromosome 8 open reading frame 82)
- LRRC75B (leucine rich repeat containing 75B)
- RPL37A (ribosomal protein L37a)
- DDAH2 (DDAH family member 2, ADMA-independent)
- PM20D2 (peptidase M20 domain containing 2)
- CLDN3 (claudin 3)
- TRPM4 (transient receptor potential cation channel subfamily M member 4)
- STX19 (syntaxin 19)
- TMPRSS2 (transmembrane serine protease 2)
- SIX5 (SIX homeobox 5)
- CAMSAP3 (calmodulin regulated spectrin associated protein family member 3)
- NSUN7 (NOP2/Sun RNA methyltransferase family member 7)

Gene list: AFDN-DT
